abnormal hair cortex morphology
Mus musculus (genes given as human orthologs), Harmonizome dataset MPO Gene-Phenotype Associations

any structural anomaly in the spindle shaped cells of the hair shaft that contains keratin fibrils and matrix (Mammalian Phenotype Ontology, MP_0003811)

Link: http://www.informatics.jax.org/searches/Phat.cgi?id=MP:0003811
Set type: phenotype
Association: gene-phenotype associations from phenotyping studies of knockout mice
Measurement: association by various assays depending on phenotype

Genes (7):
EGFR, KRT71, DSG4, TMEM79, FOXN1, TGM3, FOXQ1
